microRNA set: GPX4
Species: Homo sapiens
Database: miEAA, NPInter mature

microRNAs (2):
- hsa-miR-296-3p
- hsa-miR-423-5p
